Curated Gene Ontology annotations of one organism
Evidence codes: EXP inferred from experiment

extracellular region (cellular component, GO:0005576)
- C0HLK1 (Alpha-conotoxin BruIB): located in, EXP PMID:25466886

Organism: Conus brunneus
